Organism: Caenorhabditis elegans
Source: TF2DNA, genes with a predicted binding site upstream (part 1 of 3)

Predicted targets (9764):
ubc-1 dap-1 spp-5 C05D12.7 pitr-1 nse-4 lpin-1 F19C6.2 Y6D1A.2 lron-14 ttr-56 semo-1 Y20C6A.1 T04C9.1 Y51H7BR.7 gtnt-41 npp-5 F56F10.2 trip-4 Y59E1B.1 fbxa-120 Y110A2AL.5 D2021.4 pals-9 clec-31
F57B9.3 C32H11.3 ttx-7 rps-27A paf-2 clh-4 nrf-6 scav-4 Y73B6BL.45 F13B12.6 F25H2.12 lgc-6 C24D10.9 Y38H6A.1 Y50E8A.12 R04B5.1 T20D3.11 orc-2 nhr-145 clpf-1 exp-1 nhr-129 dnj-1 cbs-1 Y67A10A.7
max-2 F49A5.10 srlf-11 fbxb-105 F14F3.4 Y53G8AL.3 srlf-12 icmt-1 zipt-2.4 K02E11.9 sdz-10 sna-2 irld-37 pars-1 C01G5.5 dpy-7 ZK858.6 sri-19 D1046.2 F09C12.8 C17E7.12 msa-1 ric-3 rpt-6 oef-1
Y38H6C.21 K12H4.3 R07B1.11 ketn-1 Y48B6A.5 F11A5.6 T19H12.12 ribo-1 clec-225 K04F10.1 peli-1 D2023.3 hot-9 nipa-1 T28F12.1 rpl-4 T25B6.1 F32H5.1 ipp-5 swd-2.2 pals-29 srt-22 msp-38 ZK177.1 algn-2
Y57G11C.38 F55D1.1 T22H2.4 aqp-6 fbxl-5 tin-9.1 gcl-1 sdz-27 F54A3.5 slc-17.5 fbxc-17 srw-23 W02F12.2 fbxc-2 F09E5.3 C01B4.8 K08E5.6 str-169 C06A8.6 clec-164 R107.5 K08E4.2 Y43C5B.2 Y45F10D.6 Y60A3A.25
fasn-1 phf-5 C03A7.13 C43D7.8 T24D5.1 nhr-185 srh-70 pqn-70 cul-4 T08E11.1 hrg-7 F20D6.9 unc-97 srx-23 B0507.3 trpa-2 dot-1.3 egl-45 F26B1.8 gex-4 W06G6.11 scp-1 mfsd-6 pitr-6 lin-45
srt-65 nlp-41 clc-31 M195.4 F29D10.2 wac-1.1 nssp-41 ZK596.2 C04E6.4 acl-1 sdz-4 lfi-1 C44E4.5 gst-40 agns-1 warf-1 hlh-10 C46H11.2 vps-54 drr-2 mpst-4 phat-8 sknr-1 sap-49 F28G4.3
maph-9 dcar-1 F57B10.8 B0416.7 swt-5 nekl-1 clc-33 Y42A5A.1 lmd-2 unc-4 oig-8 C50H2.13 K07A1.6 pes-1 F21H12.3 Y46E12A.5 clec-32 Y66D12A.8 djr-1.2 F21F3.7 col-33 dhhc-4 ref-1 F20D6.11 C06A1.7
C35E7.6 col-63 C09F9.2 mam-2 C16C8.16 ZC434.10 C17B7.14 gfat-2 agt-2 fecl-1 Y73B3A.1 nlp-1 Y51B9A.6 nhr-146 F28E10.1 srx-74 C35D10.7 T06A10.106 R53.8 ugt-66 F39E9.1 srx-43 mocs-1 ptb-1 ife-2
fsn-1 tag-18 dim-1 srx-63 mks-5 F26G1.3 wdr-62 H14A12.3 Y59E9AR.7 F42C5.3 ttr-24 Y46D2A.3 egl-4 brp-1 F11G11.14 C48E7.7 C54E10.11 ints-4 Y111B2A.27 srh-141 ints-13 ZC412.9 snf-5 Y51H4A.935 ZK84.5
F54C8.1 T24D5.2 rps-3 21ur-12634 mlh-1 grsp-2 twk-18 rps-15 C07H6.9 srz-28 F58B6.1 F41C3.8 spp-24 T16G12.4 ttr-47 Y67A10A.2 C04F12.6 F36D4.5 F23H11.2 K07A1.1 ddl-1 tmed-3 ndus-8 sdz-33 ora-1
T01C8.3 immp-1 F40A3.3 seu-1 clec-120 str-225 Y111B2A.21 F28B3.6 pigl-1 K04A8.3 gtap-1 srh-134 rfgp-2 bub-3 T27A8.5 gst-12 trpp-12 pry-1 F07G6.9 srbc-25 F26F2.13 ptps-1 sdz-30 Y59E9AR.10 C54F6.16
B0207.6 fbxb-40 ubxn-4 T15B7.15 gcy-21 srw-87 srh-295 Y43F8C.6 ppk-1 lmd-3 sel-5 nuaf-1 T05H10.8 srsx-12 ccdc-149 nlp-59 F54D12.2 wrt-1 R02E12.4 C27C12.1 elo-5 R07E4.3 pnk-4 F58F12.1 clc-11
rsp-8 F58D5.3 col-120 C03B1.3 M01E11.1 ppm-2 rpl-8 nsy-4 F29D10.3 K05F6.12 let-653 Y54E10A.11 fbxa-85 ztf-1 lin-29 col-91 pho-13 rpl-37.1 T05C1.2 nlp-50 hhat-1 C23F12.3 ZK822.10 F16H6.4 oac-11
npr-15 esyt-2 K02A2.1 srt-42 Y17G7B.8 K09E4.1 str-245 flp-26 hlh-1 zipt-16 gap-1 lmp-2 plpr-1 ppfr-4 F44D12.10 K08B12.1 F14H12.17 Y41C4A.18 C10A4.9 pitr-4 unc-14 F40C5.2 rpl-13A rbm-3.2 C02E7.6
ZK512.10 rpl-3 best-9 F08F3.4 BAH-4 lpr-3 K09H9.8 iglr-2 F52G3.3 Y97E10AR.6 C27C7.7 sra-30 F08G12.3 T19B10.5 srd-73 C14E2.4 unc-132 C36B7.8 C05D12.3 atg-18 F40F9.3 R05A10.3 cal-2 hyls-1 srx-102
F38A1.8 fkb-3 R12C12.8 rpoa-12 grl-4 col-12 aakb-2 C39F7.5 F13A2.9 fbxa-137 ZK632.12 tir-1 nduc-2 T20D4.16 tax-2 lgc-54 Y73B6A.1 dsl-3 mpz-6 Y47H10A.2 hex-3 T28A8.5 srh-276 spgt-1 H32K16.2
vhl-1 tsp-12 suox-1 pals-20 K11D2.1 Y16B4A.2 ZK1025.3 moc-5 acox-1.6 shq-1 K08D8.9 Y37F4.5 cri-2 F56F4.4 ZC21.6 srab-20 R08C7.5 pals-36 Y43F8B.14 srj-5 R13A1.3 dgk-5 R05C11.2 W01C9.2 ccch-2
Y51H7C.12 aqp-12 ZC455.1 Y116F11B.13 hil-8 ins-23 ctsa-1.1 W01D2.6 Y17G9A.3 C27B7.6 B0361.3 tbc-16 C10A4.1 lid-1 Y73F8A.13 W06D11.5 Y46G5A.20 samp-1 C01F6.14 srh-177 Y38E10A.28 F57C2.5 mtd-1 dbd-15 Y39G10AL.1
aprt-1 F08A7.1 T08B6.1 Y105C5B.11 F59A7.7 tbx-30 eat-3 rpb-11 ugt-45 cerk-1 fbxc-28 C26F1.3 cpd-2 swt-4 M60.6 fbxc-23 egg-4 cogc-5 atic-1 M106.3 Y43F8B.24 Y102E9.6 C02B4.3 lelo-4 C35D6.4
Y45G12C.1 F17A9.5 gst-31 snrp-3 fbxa-3 clec-208 F36H9.2 klp-12 Y46H3C.4 ifa-1 srw-99 wdr-12 C47D12.4 nlp-119 dcap-2 Y73B6BL.31 K07A1.10 C50H2.4 K07A1.5 C10A4.4 ttr-35 Y39E4A.1 Y111B2A.1 ZK593.2 srz-95
twk-36 C27H6.8 lgc-24 str-2 mib-1 exc-13 cyn-13 F36A4.1 sri-24 Y60A9.3 sri-40 melo-1 C04H5.1 cutl-25 nssp-14 Y119C1B.11 ugt-61 dnj-22 F54E2.5 btbz-2 T26H5.4 W06B4.1 ttr-1 21ur-15455 cpg-9
ufd-3 rap-2 C33A11.2 irld-45 F56A4.10 dhs-13 irld-8 srw-120 C24H11.2 F40G9.7 gln-3 T19C3.4 grl-23 lgc-26 F10B5.2 slc-30A9 Y79H2A.12 T07F12.4 R04B3.1 F58B3.4 lin-48 Y38C1BA.1 fbxb-48 Y53H1B.4 sysm-1
ZC317.1 F09A5.3 F17E9.16 sru-12 C32E8.9 Y62H9A.8 hif-1 fbxb-95 E03H12.5 F38E11.9 M01B12.4 chil-11 M28.10 srbc-1 elb-1 T05E12.3 hpo-13 R05A10.4 H25K10.4 kdp-1 acp-2 rps-6 nkb-1 nas-5 srh-37
ZK1320.7 F15H10.9 Y50E8A.10 srw-13 dohh-1 fig-1 nep-7 R11A8.1 T18D3.1 Y50D4B.2 W08E12.4 hsp-16.2 T01G1.2 Y38E10A.14 srw-34 pals-13 str-84 uggt-2 T03F1.11 M03A1.3 srx-16 R10D12.6 pgp-14 F36G9.3 tyra-3
nhr-291 C07B5.8 nhr-15 K08C9.1 eif-2alpha sir-2.4 srh-167 xpo-2 nssp-81 C52B9.4 K08D8.3 H23L24.1 Y51H4A.25 F32A7.8 srh-206 bckd-1A C55C3.1 C34D4.4 polq-1 pqn-2 gtnt-17 B0261.9 srw-3 sodh-2 sars-2
ins-4 srx-67 moc-1 rsks-1 crn-5 Y22D7AL.6 knl-2 ifc-2 anp-1 C05D2.8 F55G7.5 Y47G6A.33 mam-3 srh-215 fmo-1 D1044.1 nssp-17 pals-7 B0294.1 pph-1 W10C6.2 coq-6 R144.13 pigw-1 nhr-290
aat-3 bigr-1 W07G4.5 acr-12 C34E11.2 F28C10.4 gem-4 cnd-1 C42C1.3 aagr-1 EEED8.12 W03D8.3 srj-38 Y53G8AR.6 F16G10.15 pqbp-1.2 rbm-22 myrf-2 cmtr-2 M04D8.7 Y45G12C.6 odr-1 K04G7.1 Y44A6C.1 cox-11
T08G11.2 flp-13 bath-46 taf-11.2 W08F4.5 W02B12.1 K01A2.10 W01A11.1 cest-5.2 C14B1.3 C41H7.2 gtnt-52 sdz-38 F11A5.17 his-57 C54C8.12 nssp-58 C18B12.4 calu-2 Y48G1BM.9 cld-1 abhd-5.2 fbxb-51 pas-4 dnj-5
pqn-25 atg-4.2 gst-5 C14C6.12 T28H10.1 spig-5 Y19D10A.6 Y49F6C.7 toe-2 srg-42 M57.2 R148.5 F26D11.2 srh-50 C44H9.5 C03B8.3 srh-139 C46H11.6 srg-66 srpa-68 tag-243 prmt-4 prdx-6 ttr-59 Y82E9BR.7
Y65B4BL.6 ZK1098.9 B0218.7 nhr-2 R07C3.3 nhx-6 fbxa-44 Y55F3AM.5 F22B3.7 Y116A8A.7 Y17D7C.2 F46B6.5 arrd-17 dbd-20 inos-1 gck-4 mat-3 ncbp-2 clec-145 T25B9.12 ZC581.10 F59A3.10 tsp-14 sups-1 aps-2
C49D10.7 B0222.5 srt-18 F54D10.9 D2096.5 baz-2 Y71A12B.15 F53C11.1 C25H3.16 ugt-31 Y19D10A.5 str-247 C05C10.2 ptr-16 dhs-18 cnc-3 C07D10.5 D2096.7 lon-1 ddx-23 cpt-2 Y46G5A.39 nspd-2 igcm-3 gldi-8
C50B6.1 F26B1.5 Y39F10C.3 gmeb-2 twk-49 T08G3.13 coq-4 phf-34 ttr-15 srw-9 M70.3 tra-2 srd-7 ZK899.5 F26A1.6 W08E12.7 K02E7.4 tom-1 Y57G11C.7 pas-1 C14C11.2 W07A12.8 skr-5 Y6G8.8 trp-2
hsp-16.1 F56C3.8 rhgf-1 Y36E3A.2 K11H12.7 K03H1.9 srlf-17 D2045.9 zig-5 cnnm-5 mig-2 T21B10.4 perm-3 riok-2 W09G12.9 rps-15A npp-2 rhr-1 R05H11.1 nonu-1 clec-165 F17A2.4 kin-31 dhs-15 C54F6.18
B0302.2 F55D12.2 F32E10.5 imp-2 dod-22 dhhc-6 baf-1 B0280.2 rpn-13 pdzd-8 sel-12 F46G11.2 F11E6.11 cls-2 asah-2 R10A10.1 F08B6.1 grl-1 F35H10.6 dnj-7 srw-57 str-182 C16C8.14 grl-5 F37H8.7
pals-37 C28C12.11 ttbk-2.1 T19C4.5 col-186 Y71F9AL.10 tyr-2 Y39B6A.13 Y54E2A.5 let-716 srw-17 nhr-89 ndub-7 srt-30 dnc-1 ttll-9 ZK355.8 F47B7.6 gtf-2F2 K12H6.12 C01B9.1 T09B4.5 srv-26 snf-3 T23F4.2
C26E1.2 try-11 wht-3 C14C10.1 M28.2 btb-7 C27D6.11 nlp-8 C29F7.3 F44B9.8 osm-8 enu-3.6 lsy-2 ubxn-5 mys-2 mrpl-40 srv-9 prdm-14 mnk-1 C36B1.11 frl-1 ZC13.1 nhr-166 pud-2.2 D1086.11
F16B12.5 Y71A12B.12 crb-1 pgph-2 Y34F4.3 F28H1.1 F08B12.4 H34I24.1 Y50D4B.1 col-65 cku-80 lido-3 srg-13 K01A11.3 Y41D4A.6 spin-1 ceh-27 lips-2 W03C9.6 T08G5.9 tag-281 dhc-3 C39B5.14 tbc-12 sru-36
M01G12.2 Y73F4A.2 C16C8.17 srx-76 srh-192 swip-10 fbf-1 lim-8 T19C4.1 dyf-6 H03G16.6 manf-1 21ur-13728 nipi-4 sri-14 ins-29 skpo-1 arrd-18 F36H1.11 Y73B6BL.37 Y62H9A.4 C49F8.1 K10G9.2 Y73B6BL.44 F56A4.3
R13D7.2 Y59A8B.12 T26E3.8 scrm-1 ZC204.17 F56D1.1 F28F9.2 F01D5.7 C28C12.1 clec-185 atf-2 pbs-3 gcy-6 srh-274 str-244 srxa-7 Y4C6A.4 selt-1.2 gcp-2.1 C49A9.9 sem-2 F47F2.2 Y111B2A.2 W09G12.6 spt-5
rgs-4 21ur-14777 F59A1.6 phf-15 acs-1 taf-5 C33G8.2 C54A12.3 F58B4.6 F53A9.1 Y57G7A.8 C50H2.7 F58H10.1 cwc-15 F35B12.10 mom-2 alh-6 ZK1058.3 mig-22 aptf-2 hbl-1 D2096.12 faxc-2 gnrr-1 ugt-32
T16G12.9 ZK896.5 srh-288 ZK813.5 trul-1 str-257 clec-244 T04G9.4 C04F12.12 E02H4.8 Y39A3B.3 F13B12.2 sdc-1 sqv-1 C01F1.6 gtnt-22 viln-1 snx-1 T01G1.4 polh-1 fbxc-34 tbx-32 C10C6.3 cyp-33D3 T05E12.8
sor-1 F28C6.5 klp-10 D1079.1 srx-93 C08E8.3 frk-1 C16C8.18 T22D1.17 Y48G1C.12 rtkn-1 bli-5 dct-6 F55A11.8 pmk-3 srab-13 lec-3 sup-26 srgp-1 src-1 21ur-13999 pas-3 gpa-6 mul-1 Y27F2A.6
sod-2 ugt-17 C09D4.3 hut-1 F09E10.7 hse-5 ost-1 T28A11.16 idpp-8 C50F4.6 R11D1.1 der-2 F28H6.6 nuo-6 gpa-2 twk-25 nssp-13 F38A6.5 D2045.5 Y57A10A.3 folt-3 B0212.6 D2096.11 W06D4.3 fbxb-12
Y57G11C.48 sdz-18 srw-42 W06F12.3 exos-1 F21F3.2 srsx-28 slc-25A21 math-46 srdf-2.1 F59C6.3 irk-3 T04B8.2 C09G12.5 F55E10.5 Y54G2A.57 plc-2 scl-23 pugs-1 C49G7.1 rnf-126 C36B1.14 EEED8.2 nhr-86 C40C9.4
cpn-2 math-40 oac-1 melo-2 C55A6.7 lido-12 K08E4.3 Y45G12C.4 frpr-3 taf-6.2 nspg-8 Y37H2A.14 alh-7 T25G3.1 dib-1 bre-5 let-526 fbxb-17 T13F3.8 Y51A2D.13 T05C12.1 T11F8.1 inft-2 srx-89 C17D12.5
F08B4.3 elpc-4 C08A9.10 sdz-14 F56H6.13 pkn-1 scrm-8 R06B10.2 snf-7 Y51A2D.18 T28A11.4 ZK353.9 F28B1.2 dpy-30 tbc-7 D1007.15 clec-184 K09C6.10 blos-2 Y77E11A.12 pqn-8 madf-10 E02H4.4 gtr-1 sth-1
Y19D10A.11 pals-4 atln-1 acr-3 ndua-7 slc-25A10 act-3 Y46B2A.3 nex-4 spp-31 nhr-235 fbxb-24 lst-1 F40E3.6 clec-178 ZK616.61 Y45G5AL.1 nlp-40 K07F5.8 rplp-2.2 hot-4 ZK994.6 col-74 fbxb-76 gck-1
Y38C1AB.5 hint-1 K11H12.11 dbd-10 twk-12 nrde-3 nlp-78 ndab-1 F16C3.1 str-183 nhr-223 Y70G10A.3 lon-8 K09G1.1 Y47G6A.3 F49H6.12 car-1 C13C4.6 F49E12.12 W06F12.2 B0205.1 M163.6 glo-3 T07H3.7 C38D9.2
srh-170 herc-1 H09G03.1 srd-30 prx-1 F35A5.1 K09F5.4 Y26D4A.5 pha-1 micu-3 F25H9.2 sel-15 F56A8.8 F41C3.6 C07E3.10 T22F3.7 ceh-92 zfh-2 C50F2.1 glrx-21 unc-73 F13H10.1 lsm-1 rbmx-2 nca-2
nhr-262 Y105C5B.1413 usp-46 W08F4.13 jac-1 pst-1 F43G9.4 gna-2 F54B3.4 R11D1.2 prom-1 glb-29 R52.6 gcy-3 far-6 emg-1 sra-24 rabr-4 pbo-1 fbxa-200 gob-1 C33D9.6 hlh-4 ssup-72 sre-6
F23D12.10 vps-26 C50D2.10 Y55D5A.1 clec-117 ZK380.2 snai-1 T27E7.4 F54H5.3 unc-16 srh-92 B0334.13 F25F8.1 prp-8 ing-3 H43E16.1 sma-4 ugt-3 swp-1 Y73B3A.11 C49H3.16 flp-6 sulp-2 srg-26 C03E10.1
C14A11.2 R06B10.1 Y55F3C.10 B0563.9 vps-11 pxn-2 K08C7.7 nola-3 gpa-3 spp-23 pqn-35 D1054.18 T23F4.1 lam-3 ndua-8 iffb-1 glb-22 ssb-1 etfm-1 C06C6.7 par-6 Y116F11B.11 atp-5 Y71G12B.23 hex-2
npr-34 csn-5 dnj-8 F11D5.7 T12A2.5 tufm-2 mctp-1 str-163 fipr-22 Y46D2A.1 R08C7.8 ugt-52 kcnl-4 trmt-10C.1 Y71G12B.22 ife-5 F40C5.1 C09H5.1 T09B4.3 W01B6.3 F55C9.6 T22G5.1 F35D2.1 K01A6.7 rad-54.B
T02C1.2 mab-3 abu-7 lron-7 F19B10.4 mbk-1 phat-5 Y66D12A.1 rps-9 trxr-2 M162.5 C08A9.3 R05A10.1 mgl-1 mdt-9 F33H12.7 cin-4 str-94 msp-65 F26F2.9 F35G2.5 H24K24.2 phf-31 F48F7.6 F09B12.5
T03F7.6 T05E12.6 sre-3 rha-1 Y45F10D.15 K08D8.1 Y87G2A.18 jbts-14 C18H7.12 K06A5.2 sir-2.3 F55F8.8 Y54G2A.49 fbxa-112 R05H5.3 ugt-26 F46F5.5 bath-23 C33D3.3 T10B11.5 sid-5 gtnt-58 T04A8.8 gid-2 capg-1
C25H3.14 Y48G8AL.16 Y73B3A.16 fbxb-71 F21C10.7 basl-1 clpr-2 H05C05.1 clec-68 B0244.11 K07H8.2 abu-3 ZC239.15 srx-86 fbxb-101 tex-2 taf-1 nhr-56 clec-98 C08F11.3 grl-6 F10E9.12 mbr-1 F52D1.2 F11C1.4
pals-32 dylt-2 sri-74 F56H6.9 F43E2.1 C09F9.1 zipt-2.2 Y41E3.22 ife-1 bug-1 tph-1 F13H10.9 K12C11.3 T05A10.6 srx-66 gtf-2H5 epg-2 hrpl-1 arrd-1 F18G5.6 cutl-11 flp-1 clec-12 F39E9.14 fbxb-36
srh-293 C47A4.1 egas-1 M02E1.1 Y14H12A.1 epi-1 ekl-1 mecr-2 ceh-86 F22B3.5 fipr-14 str-83 Y81G3A.4 rtel-1 F45E1.5 srd-59 ZK795.3 F42F12.14 ZK673.6 irg-8 ZC395.4 sre-31 H01G02.4 K07A1.17 mrpl-4
epn-1 T05H10.4 smg-3 F53E10.5 Y73F8A.14 F22H10.4 R12E2.8 unc-61 Y4C6A.3 F55H12.7 K05F1.9 mtm-9 F58E2.3 F59C12.4 smp-2 fib-1 T19H5.7 ztf-3 srg-45 lpd-5 fmo-4 T05A8.2 apl-1 znf-598 mig-18
eakr-2 F38A5.6 C53D6.6 F36H12.17 cpg-4 F29B9.5 pag-3 R08E3.2 C43H6.6 C06A5.8 wago-1 arrd-14 glt-6 fbxa-150 vpr-1 ZK1307.2 C40A11.7 dnj-13 nhr-87 fbxc-49 C35E7.2 M6.4 crp-1 zig-1 mus-81
C26B9.3 R07E5.4 F12E12.2 ric-19 uroc-1 srx-134 gfi-3 sdhd-1 C55A6.4 pmt-2 clec-110 R148.7 F55C9.5 try-5 prp-40 ZK185.3 clec-26 atf-4 msrp-4 emc-5 fbxa-38 pgap-2 snt-4 C17H1.2 srd-33
ptpn-22 ubc-19 srw-138 Y37E11B.2 T13F2.4 sfxn-2 F56H6.7 met-1 F21F8.5 tag-97 ZK1248.15 clc-6 ZC581.7 nhr-126 W02D9.7 Y37H2C.4 nlp-52 Y51B9A.8 frpr-8 R10E9.3 ZC302.3 plc-1 pph-6 K08H10.6 cdf-1
F46A9.2 ugt-65 fbxa-103 scm-1 best-16 noa-1 srsx-8 nhr-12 F44G4.3 T26H8.4 C15F1.8 ima-2 mig-15 K12H4.6 rfc-3 R05D7.1 Y49F6B.14 erp-44.1 spp-8 adh-1 srr-3 szy-2 Y39A3CR.5 srx-117 Y17D7B.4
M04F3.2 C54G4.7 srw-142 srt-32 srsx-29 icap-1 patr-1 tbc-17 pigm-1 Y47D3A.20 F47B8.3 ZK697.8 R11H6.2 ckc-1 hpk-1 seip-1 F11D5.5 Y54G11A.14 srh-67 T02G6.6 ZK813.4 srt-26 srx-129 rnp-7 mapk-15
Y7A5A.1 syg-1 clc-14 srm-1 Y43F8B.22 sdz-37 pqn-90 vha-1 rab-5 F35G12.5 T05B4.8 ugt-47 F22F1.2 rps-21 K11H12.1 F58F9.8 nhr-252 Y47G6A.21 Y45F10B.15 C15H9.5 C35E7.7 exc-15 ZC190.2 gtnt-27 ZK185.2
col-20 C27A2.7 nol-9 gcsh-2 C17C3.3 K03B4.1 W05H7.1 W03G1.8 hpo-32 nssp-36 Y53F4B.11 T01B7.5 F08G12.1 ZK546.3 trpp-10 abf-5 fnci-1 C17C3.24 pdi-2 F36F2.2 rplp-0 C46H3.3 nssp-86 Y47H10A.3 F31A3.5
Y60A3A.21 inf-1 ceh-82 zip-8 asp-13 Y82E9BR.19 C06C6.1 nlp-61 dct-17 C24H10.4 C03B1.7 mec-4 klf-2 Y55D5A.4 ani-1 F19B10.2 ccep-135 fbxa-202 C52E4.12 srm-3 pqn-79 gnrr-5 cul-1 F46B3.7 elpc-3
drh-1 C26C6.9 C34F6.7 dph-5 C04E7.3 clh-3 mrpl-44 srb-11 asp-2 Y38H6C.23 ttc-36 lipl-8 mei-2 F44G4.1 col-9 mthf-1 dkc-1 atl-1 toh-1 nlp-17 smvt-1 F13B12.3 ncr-2 H12I19.116 oig-4
srsx-10 srz-6 npr-41 mec-5 ZK856.16 B0391.3 srz-42 F32E10.9 fbxc-15 glb-17 gtnt-1 nas-33 cgef-1 lurp-1 oac-5 F54H12.8 aptf-3 M03E7.3 K03A11.6 ced-8 bir-1 F45E12.5 haao-1 fbxa-29 pmpl-1
inpp-5K nhr-255 nssp-61 pars-2 nhr-43 sec-61.B asic-2 K09C8.8 tln-1 srh-244 R02D5.10 sql-1 T12A7.2 math-44 rpn-5 D2096.10 F02D10.3 skr-17 irld-24 F11A5.16 cyp-34A9 col-122 T01B7.13 F20G2.3 mdt-26
moa-2 CC8.2 ptp-4A2 F41G3.21 odr-3 F56D6.8 clc-27 pigb-1 gem-1 F38E11.6 EEED8.13 btb-19 twk-33 AC3.12 M04G7.2 C33D9.3 C06H5.14 R04E5.8 srh-115 M01B2.12 fbxa-32 D1086.8 T09F5.2 C34C12.2 T16H12.9
kin-35 F18E3.12 M28.9 nhr-19 F20B6.7 C31H2.14 F37B12.3 ssp-11 B0564.6 rps-12 syx-17 nstp-5 M03C11.1 C18D11.7 Y32G9A.2 mrps-14 W10G6.1 mdt-11 Y22D7AL.15 cdc-25.1 rabr-2 Y110A2AL.1 ver-4 lin-28 fbxa-224
vet-1 K03B4.8 col-183 rpl-12 cutl-20 nhr-183 pals-39 let-630 T20B12.7 cest-15 tsp-13 ceh-7 uaf-1 ltah-1.1 ppm-1.G T22D1.8 Y95D11A.3 dhs-27 C47F8.5 prmt-9 rbm-42 K08D10.11 cyp-34A6 frm-7 math-35
slr-2 phyh-1 T26E4.3 tyr-6 add-2 glo-4 E04F6.12 F23D12.1 ahsa-1 srh-257 nmtn-1 anr-11 ntc-1 emc-3 srh-129 grd-13 ykt-6 unc-23 R05A10.2 smut-1 Y55F3AM.9 tbx-31 nhr-195 21ur-15319 Y17D7C.1
elo-1 C12D8.20 cutl-12 C01A2.4 T04F8.8 acdh-1 R09E10.10 nlp-68 npp-25 nhr-81 fbxa-213 fem-3 F23H11.7 haf-1 vha-8 vars-1 sqst-1 D2096.13 K04H8.3 H04D03.4 vit-2 rab-30 ndc-80 grd-14 F35C11.3
ZC373.2 K08D8.12 21ur-15639 sel-10 duo-1 str-23 F54H12.2 srxa-11 Y8A9A.2 D2023.6 srw-111 fut-1 F52G3.4 nhr-110 K11H3.8 mboa-3 clec-139 scl-26 C16A3.5 srg-53 F54F12.2 clc-15 ZK632.2 srh-193 mpst-6
str-79 Y64G10A.10 his-66 ZK892.4 C52B9.8 Y57G11A.5 F22B5.4 K01A12.4 srlf-19 VC5.2 F20A1.6 anc-1 egl-13 cest-26 R155.3 clc-13 Y68A4A.10 ZK1010.5 B0454.26 mig-6 jmjc-1 pqn-26 del-2 srt-31 byn-1
Y65B4BR.1 C03H5.4 D2030.11 phf-14 set-1 H04M03.3 F53A2.9 hrg-1 ppk-3 str-55 ntr-1 col-152 ifb-1 xbx-5 phf-32 F39H11.1 cyp-25A2 Y81G3A.1 srj-15 pkg-2 C49C8.2 unc-11 srg-10 nhr-31 F22H10.6
msp-113 B0336.7 F53F4.18 eef-1B.1 C32E8.12 nlp-22 gld-3 srr-1 mvk-1 crmb-1 F54C8.7 sri-34 far-7 str-47 Y38F2AR.10 F35B3.7 F10G7.6 T24A6.20 F52E10.3 smg-2 ZK1320.2 lron-6 clec-168 nhr-206 let-19
Y37H2A.11 F36A2.11 C01G10.10 W08G11.1 gei-1 ZC328.5 str-258 ilys-6 scl-8 T24E12.2 Y51H7BR.8 Y9C9A.16 cwp-4 ssp-19 linc-121 R01B10.2 K03A11.1 ZK856.4 F07G6.2 prel-1 F56D2.5 Y102A5C.27 T23B3.1 myo-1 ddi-1
srh-1 del-6 fbxb-78 F08F3.8 elpc-1 mob-4 F41C3.1 mig-17 unc-39 gly-15 ZC132.9 pxf-1 M05D6.9 C25B8.8 F58E6.4 nhr-90 nssp-15 lsl-1 T01D1.7 F13G3.7 div-1 cutl-1 ZK673.4 glr-5 str-52
scd-2 C15C6.2 nssp-34 F27D4.7 Y39B6A.34 C33A12.19 sre-56 W02D3.12 F54C9.14 T26C11.9 lgc-58 clec-261 K01G12.3 ska-3 nst-1 mlcd-1 rgs-8.1 F11C1.10 hrpr-1 ifas-3 T28C6.10 srsx-18 fbxa-152 F55C7.2 F26B1.1
T16G1.6 R12C12.6 T14B4.3 grl-19 sra-6 xbx-9 ZK1053.3 irld-42 srg-38 F33H2.3 serp-1.1 F35F10.5 fbxa-66 VY35H6BL.1 C17C3.13 sri-42 com-1 Y48E1C.1 nft-1 srv-21 F59A6.12 cpz-2 ufd-2 elf-1 oxi-1
tfbm-1 mec-14 srbc-21 C50B6.7 Y39B6A.5 H12I13.3 spe-29 F59E12.8 srz-99 B0511.17 F23C8.13 plag-15 nac-3 sox-4 nra-2 E03H12.9 skr-10 tsp-9 elt-7 K08D8.11 ddr-1 hpa-1 Y106G6H.6 hrg-14 Y61B8A.6
srb-18 srx-87 nac-2 F57A8.6 klp-3 mltn-12 fbxb-119 ubxn-3 asd-1 grd-3 srt-71 inx-21 gst-17 AH9.1 Y51A2A.16 nssp-66 fipr-3 K07H8.8 slo-2 C23H5.8 gldr-2 fan-1 ebax-1 Y54E10A.6 spch-3
ZK970.8 F31F7.1 ntl-4 E02A10.5 Y34B4A.2 mbf-1 pad-2 K08D12.8 chil-2 C07G1.7 F59B10.5 F18E3.11 F53C3.11 K02B9.3 F56A4.12 erh-2 F27D4.8 slc-28.2 C46G7.1 H20J04.7 T28B8.3 btb-17 elo-8 Y73F8A.35 etfa-1
D1014.2 K05F1.10 srlf-9 zmp-6 arrd-11 gei-17 clsp-1 hlh-19 F56F4.8 F36H5.8 Y45F10B.59 K07C5.2 sol-2 C56G2.5 ZK622.4 C25E10.16 klp-11 C36B1.13 C06E2.1 M162.7 fozi-1 npr-35 dhs-17 F59B10.3 cyp-14A1
C36C5.12 vet-6 F37B12.1 ugt-30 F36D4.4 T20D4.17 C39B10.7 T27E4.1 F16B3.3 srz-104 fipr-2 usp-4 nssp-57 lin-59 K01D12.1 clc-32 F55A11.7 B0207.5 nhl-2 F56C3.5 srg-20 srlf-34 nlp-76 ZK930.2 F55D12.5
T22B7.8 T27A1.3 K06A4.6 R02F11.10 F58A4.1 ztf-18 C33F10.4 F59A7.8 srw-56 C06E4.4 F28C1.3 gtnt-3 ZK686.6 hsd-3 fbxa-215 F54C4.4 sto-1 Y57G11C.1131 srw-118 pgp-3 prp-39 F40H6.5 C30G12.3 ttr-14 gtnt-28
F26D2.14 F56F11.1 suex-2 thoc-5 fut-8 cnc-5 nlp-35 srx-125 pid-2 T11F9.22 F56H6.3 tgt-2 teg-4 F29A7.4 cyp-25A6 cle-1 pkc-2 bath-2 acl-7 skr-9 C17B7.9 nep-15 B0261.6 scc-1 str-204
C01G10.15 F22F7.2 ztf-30 T23F6.3 F32D1.3 tbp-1 T28B8.4 F48C1.5 W10C8.3 ekl-6 K04F10.3 C24D10.6 C10E2.2 B0457.4 ssp-31 dach-1 R02D5.8 srh-204 Y35H6.3 acs-22 ceh-8 rab-19 C41D11.9 F54D5.4 flp-32
ergi-2 Y41D4B.1 dyci-1 BE10.4 ark-1 sec-10 sre-11 F56H11.6 mecr-1 nlp-6 rbm-25 Y75B12B.13 F30A10.3 tag-72 R04A9.9 fln-2 F59B2.12 T20H12.1 W01C8.1 zyg-9 nhr-152 C14A6.6 citk-2 hlh-27 Y53G8AR.8
F47C12.12 C18H2.4 C45B2.6 let-363 Y27F2A.8 T03F6.10 Y47D9A.5 rop-1 his-67 gtnt-38 tag-342 fbxa-171 aat-7 haf-7 adt-2 skpo-2 C03E10.3 algn-11 srdf-2.2 znf-622 ZC247.2 tbx-35 dpf-1 B0198.2 glt-3
T03G6.1 nssp-91 lin-36 fntb-1 srh-61 F10D7.4 gtf-2H1 C50E3.7 B0454.6 K04C2.3 cogc-8 F58E6.13 mob-2 nhr-246 nhr-221 clp-3 nkat-1 Y17G7B.21 B0222.11 best-15 alg-5 F48C1.3 tmem-258 gip-1 ZK470.6
gly-6 F31D5.6 R02D5.3 F40G12.9 zhit-2 kqt-3 pdp-1 ZK622.5 Y116A8C.27 rde-10 natc-1 T24C2.3 akap-17A set-8 Y116A8C.43 C48B6.9 K02D3.2 C17G10.3 saeg-2 C34E7.3 cft-1 Y10G11A.90 srz-4 mrps-5 nfki-1
frpr-2 F52D10.6 Y44A6B.3 Y68A4B.3 stau-1 K10D2.5 act-1 C24A3.4 mob-1 srv-11 F53G12.13 col-43 rsp-7 lin-8 Y34D9A.7 str-61 C10C5.3 Y41E3.19 tag-209 T02G5.4 B0228.1 F56D6.12 unc-26 cest-25 msp-57
srx-80 oac-25 srr-7 tag-343 cav-1 F41H10.5 F14D2.5 hcf-1 sdz-5 sprp-4 bli-6 pqn-59 C26B9.7 dscc-1 eif-2A rsd-6 F59A6.4 Y66A7A.4 ensh-1 dph-3 ugt-22 glb-24 pals-24 F29F11.20 ssq-3
let-49 swan-1 C29F7.2 K09F6.6 T07A9.14 C14E2.1 clec-146 F12F6.17 Y53G8AR.9 F52F12.9 F11A5.15 nhr-248 C50C3.5 F35C5.1 B0511.11 yju-2 F14F9.6 srh-16 ssr-2 T20D4.9 F42F12.11 Y71G12A.4 C12D5.9 T23G4.127 srh-237
gstk-1 copz-1 T07A9.15 C35E7.3 grd-9 F46C8.3 T27A3.8 F44E2.10 mboa-4 K09C6.2 ptr-12 F32D8.13 zhp-4 srh-252 bath-43 T23C6.4 D1054.5 pqn-15 F47G3.3 C45E5.3 str-198 F36H12.9 Y40H7A.2 lov-1 hnd-1
sorf-2 itr-1 gly-8 R09B5.11 F41G3.5 R08A2.5 Y79H2A.2 ehs-1 egrh-1 Y13C8A.1 nhr-72 K02B12.6 clec-195 R02F2.1 cutl-28 aakg-3 srz-20 E01A2.8 cul-2 F49D11.10 acr-16 clc-1 rpl-14 mrpl-1 rde-4
Y39A3B.7 B0334.20 rabs-5 T16G1.3 soc-3 srw-63 C46E10.1 ctf-8 scly-1 che-14 sdha-1 maph-1.1 seb-3 tag-191 zig-4 F21E9.6 T13C2.3 T11G6.5 F25B4.4 bgnt-1.6 F09B9.4 str-130 cyp-34A10 F40G9.19 W10G11.17
srz-58 col-129 clec-84 ipla-6 Y79H2A.3 ZK354.6 W03G1.2 rpt-2 H20J04.1 R09E10.1 T24H10.1 F22D3.4 F01E11.17 nspd-6 Y51H4A.5 natc-3 T08B1.1 cfim-1 ooc-5 pqn-41 cmtr-1 acdh-11 tag-164 ZK418.2 sec-8
W07G4.2 Y51H7C.8 T27C10.8 nhr-108 alg-3 nol-56 skn-1 amx-1 lhpp-1 T03F6.6 fbxb-15 pap-1 R11D1.13 pssy-1 srg-14 Y51H4A.21 ssp-32 F22B7.3 H35B03.2 ceh-39 F49C12.15 ZK154.6 H29C22.1 acl-4 eor-1
fbxa-148 F32D8.12 R166.3 C53A5.17 slc-25A26 F36G3.2 fbxb-28 ZK856.7 pfn-2 ucr-2.2 cest-8 F07F6.2 C49A9.3 B0273.1 rga-1 F46A8.3 K10C2.6 C25A11.2 rpl-42 Y49E10.25 cyp-25A1 clec-129 lect-2 F40G9.5 lipl-2
nspg-9 srx-48 msp-152 F55F8.3 Y41C4A.12 Y73B6BL.12 pals-1 R08C7.12 pll-1 C07C7.1 W10G11.19 ZK131.11 sop-2 Y26G10.1 Y51B9A.14 W06A7.2 K01G5.10 lge-1 garr-1 nhr-115 otpl-5 ZC239.2 aex-2 ZK792.7 ZK1053.4
K11C4.1 stip-1 snrp-40.1 R08A2.7 C01G12.9 ZK686.1 T26C5.2 kin-33 C44E12.1 icpp-55 F41G4.5 T05F1.15 smd-1 C32F10.4 agxt-1 daf-4 M01E5.2 kin-15 tag-250 C38D9.8 F52C6.3 srg-28 srxa-6 gpr-2 ehn-3
Y49F6B.12 nlp-19 F43C11.7 pud-4 F59B2.9 idpa-1 F13H10.3 F42G4.5 zipt-7.1 F52E10.2 cyy-1 bgnt-1.3 ttyh-1 grld-1 F32B5.2 pcs-1 fbxc-43 cpsf-4 swd-2.1 T04A8.13 glt-1 C50H2.5 mrpl-34 acdh-8 K10H10.5
idpp-1 mrpl-49 nhr-288 irld-62 sld-5 Y48C3A.5 ebp-3 ZK721.3 ucp-4 cup-5 F26F2.4 cnc-2 madd-2 Y82E9BR.2 sru-2 ZK1320.13 F40E3.5 ubr-4 hyl-1 col-14 gtnt-2 C27B7.2 math-6 kca-1 fbxa-151
F54F7.2 Y71G12B.28 rde-8 fbxa-128 F37C4.7 srsx-13 mrpl-46 str-25 vet-2 F52C12.6 nstp-9 F40F9.10 T10G3.3 xpa-1 Y17D7B.2 B0244.10 clh-2 Y71A12B.11 eri-6 F46B6.10 ife-4 abts-3 rars-2 C25H3.15 sre-34
hpo-9 C24B5.4 C16B8.2 ZK909.3 R09E10.2 Y6G8.6 Y57G11C.5 F55E10.2 ZK1098.6 D1025.10 madd-4 npp-22 tab-1 C49F5.8 C06A6.2 C03B1.13 F46H6.5 T13C5.2 T09E11.10 best-22 srj-19 T16G1.18 R11H6.4 C09E9.1 C17B7.10
ZK218.7 cyp-33C5 C06H5.13 Y32H12A.8 F40E10.5 cyp-33E2 nhr-35 C54E10.1 sru-33 nssp-63 Y51H4A.938 cid-1 pha-2 F35G12.7 nos-3 mrps-35 ZK1225.5 B0457.6 mlt-10 srsx-27 fkh-5 msh-4 E02C12.8 vab-7 pak-2
srg-3 srh-287 cyp-13A6 trpp-11 ebp-2 T09D3.3 F25B5.3 psf-1 E02D9.1 dao-3 T10D4.15 arrd-15 hda-10 T21C9.6 srw-15 gst-1 F35D2.3 M01G12.6 srx-113 nhr-60 mlt-8 F39E9.7 his-40 C51E3.6 clec-10
mtl-1 Y57A10A.31 npr-18 trx-3 F10C1.8 C54D1.7 W08E12.9 oac-22 C26F1.1 mig-10 twk-35 clc-20 rpn-6.2 sdc-2 nish-1 Y57G11C.46 linc-97 ZK353.10 gcc-1 Y41E3.6 sru-30 C54D10.13 F16G10.9 Y12A6A.1 ZK1053.6
ipla-5 F35A5.2 glo-2 F10D2.12 T08D2.6 rom-4 npr-5 uso-1 nobh-1 unc-70 tbx-9 pycr-1 gpd-2 mfsd-11 strl-1 Y57G11C.41 gtnt-7 H40L08.3 unc-27 clec-196 ZK899.6 M05D6.2 Y71H2B.5 lgc-39 T22C1.12
lys-1 sri-77 C55A1.7 snfc-5 rpl-13 R03H10.4 try-6 srpa-72 math-3 F02E11.3 cwp-5 gpx-6 C04A11.1 D1037.1 nhr-179 F52B10.3 Y17G7B.19 C37C3.2 clec-67 pck-1 clec-249 fbxa-181 ZC21.8 sul-3 sri-11
gcy-15 snb-6 ZK1025.8 pnc-2 comt-1 srz-54 K01A2.9 F08D12.4 pxn-1 C01G10.6 ttc-7 dpy-22 bath-37 npr-38 cope-1 D1022.5 T19C3.5 srg-31 sdz-28 unc-13 F11F1.8 F26A1.4 nol-16 lurp-3 col-169
ifp-1 rnp-4 Y25C1A.6 C11H1.5 stha-3 akap-1 dhp-1 eif-3.G srz-66 fbxa-21 nstp-3 C24H10.2 Y44E3A.1 C09B9.2 ets-4 glel-1 fkh-7 dld-1 C34D10.1 C48D5.3 str-45 F36H12.4 sru-8 K07F5.16 Y75B12B.10
C09D4.1 F28F8.7 F55F8.7 Y57G11B.2 C13G5.2 fbxa-192 ZK809.9 srd-23 col-98 eat-20 Y40B1A.2 srd-31 crtc-1 nssp-71 klo-2 K12H6.8 F36A2.7 F02H6.7 W04B5.1 C05E4.7 mpz-5 F28C1.1 col-150 acsd-1 Y119C1A.1
pmk-1 poml-4 T05F1.5 Y53F4B.43 sdz-12 lrx-1 Y7A5A.6 R144.6 B0250.7 B0563.7 fbxa-107 W03G11.2 zig-9 rpn-3 mpst-3 alh-9 Y71A12B.10 Y79H2A.4 Y49F6C.6 pash-1 gtnt-23 C09H10.9 ser-7 natb-1 F52H2.1
apx-1 mlt-11 T12B3.2 vtip-1 C18A11.1 folr-1 H05C05.3 C30A5.16 F54D5.5 coq-5 lelo-3 D1086.18 srxa-9 msp-81 inx-12 oac-28 B0403.6 srbc-58 T26C11.3 K04H4.5 Y32G9A.11 T16G1.9 phat-1 psme-3 bcl-7
W06D11.1 ndub-3 clec-6 cam-1 C34C12.6 ttr-3 Y61A9LA.3 F12A10.6 F36A2.9 lpd-6 nhr-178 hpo-7 W03D8.1 W03G9.9 F08F1.3 F36A4.11 rbm-17 F27C1.4 C54G6.3 idpp-3 T10B11.6 K10F12.6 W08E3.4 wago-10 F38H4.4
col-109 Y119D3B.21 ZK938.10 Y37F4.1 F02E11.7 R74.2 C14A4.9 D1007.9 Y49G5A.1 acs-5 lin-33 C16D2.3 Y54G2A.26 srh-182 fbxa-71 T19B10.12 F59E11.2 C55C3.2 T23F11.4 srj-49 nep-25 str-246 vps-13D gtnt-33 rbm-3.1
vps-35 C27F2.7 spp-13 H38K22.6 H08J11.2 atg-5 xol-1 T28A8.3 nhr-116 Y71H2AM.6 F59F5.3 F56A11.5 Y116A8C.467 unc-44 C09B8.4 lev-10 K09E2.1 F47B8.10 aat-1 C56G3.2 gst-8 fbxc-35 Y59E9AR.9 Y45F3A.8 Y49F6B.6
sfxn-1.4 B0310.3 Y92H12A.2 nhr-123 K11D9.3 sre-45 del-3 H20J04.6 dsl-4 F18E9.7 str-236 mlt-7 eif-2beta fbxa-48 C08G5.6 pugs-7 ctr-9 T14G8.2 acly-1 C45B11.2 Y105C5A.10 clec-243 F13A2.5 abu-9 W09C5.12
snf-1 mpst-7 ceh-41 ins-18 sdz-25 F44E5.4 srg-2 pals-18 R13A1.1 coq-2 F09E5.11 F09B12.3 F53A9.9 col-147 Y71H2B.4 nmr-1 ndub-8 F16H6.5 F21D9.3 Y43F11A.1 Y71H2AM.14 M03E7.1 F55G11.7 mter-4 bus-8
cyn-8 Y119C1B.3 acr-10 srh-209 oac-6 mrps-18B srz-90 hsp-16.48 F40F12.9 F33E2.7 col-72 stdh-2 msrp-3 F25B5.5 djr-1.1 T13F3.9 ZK218.5 F47F6.4 mrpl-30 vamp-8 F42D1.4 col-50 B0513.4 F09G2.8 jph-1
nhr-138 glb-18 Y54G2A.38 F10E9.7 Y23H5A.2 F20D6.12 usp-33 Y40H7A.4 srt-48 unc-57 zip-6 cest-2.1 F49E10.2 ZC196.3 galt-1 C46C2.6 pik-1 acs-10 E04F6.4 Y54E5B.2 har-1 eif-6 saps-1 cfp-1 nhx-5
C06E7.2 dhc-1 obr-2 fog-1 fbxa-52 C10E2.5 nas-24 B0464.9 Y53H1C.3 Y71H2AM.25 Y2H9A.4 C47B2.9 W09B6.4 lin-65 acs-12 F07C4.11 fbxa-106 str-185 C15A11.2 ctbp-1 mrpl-20 Y116A8C.9 ent-1 spr-5 nssp-90
F36H9.8 cest-1.2 C01F1.5 sri-13 che-3 Y22D7AL.4 Y102F5A.1 Y116A8B.1 pde-6 dhs-20 F35C12.3 W04A4.2 pqn-68 K08E4.4 ZK637.4 mog-4 F53F4.7 die-1 srh-283 H14N18.2 clec-7 Y38H6C.20 fbxa-18 H01M10.2 F10G8.1
T09F5.10 C10B5.3 srx-59 C17B7.2 Y19D10A.2 F21E9.2 F35C8.9 Y41E3.8 dot-1.5 T13F3.6 str-10 ceh-57 Y57G11C.1143 nlp-101 srx-133 srd-55 T25B2.1 C24A11.1 stam-1 F20A1.2 F39E9.6 C55B7.10 mcm-7 C30E1.3 srg-59

Transcription factor: npax-1 (Paired domain-containing protein)
